microRNA set: Abcg1
Species: Mus musculus
Database: miEAA, miRTarBase mature

microRNAs (8):
- mmu-miR-19b-3p
- mmu-miR-1971
- mmu-miR-24-3p
- mmu-let-7b-5p
- mmu-miR-142a-5p
- mmu-miR-33-5p
- mmu-miR-1981-5p
- mmu-miR-340-5p
